TRIM67 (Homo sapiens): relations recorded in curated interaction databases (part 4 of 6)

TRIM67 interacts with MTHFD2 (BioGRID) [PMID 36215168]; MTHFR (BioGRID) [PMID 36215168]; MTIF2 (BioGRID) [PMID 36215168]; MTM1 (BioGRID) [PMID 36215168]; MTMR1 (BioGRID) [PMID 36215168]; MTMR12 (BioGRID) [PMID 36215168]; MTMR14 (BioGRID) [PMID 36215168]; MTMR2 (BioGRID) [PMID 36215168]; MTMR3 (BioGRID) [PMID 36215168]; MTMR6 (BioGRID) [PMID 36215168]; MTMR9 (BioGRID) [PMID 36215168]; MTOR (BioGRID) [PMID 36215168]; MTPAP (BioGRID) [PMID 36215168]; MTPN (BioGRID) [PMID 36215168]; MTR (BioGRID) [PMID 36215168]; MTREX (BioGRID) [PMID 36215168]; MTSS2 (BioGRID) [PMID 36215168]; MTTP (BioGRID) [PMID 36215168]; MTX1 (BioGRID) [PMID 36215168]; MVD (BioGRID) [PMID 36215168]; MVK (BioGRID) [PMID 36215168]; MVP (BioGRID) [PMID 36215168]; MYADM (BioGRID) [PMID 36215168]; MYBBP1A (BioGRID) [PMID 36215168]; MYCBP2 (BioGRID) [PMID 36215168].
TRIM67 interacts with MYD88 (BioGRID) [PMID 36215168]; MYDGF (BioGRID) [PMID 36215168]; MYEF2 (BioGRID) [PMID 36215168]; MYG1 (BioGRID) [PMID 36215168]; MYH10 (BioGRID) [PMID 36215168]; MYH9 (BioGRID) [PMID 36215168]; MYL12A (BioGRID) [PMID 36215168]; MYL12B (BioGRID) [PMID 36215168]; MYL6 (BioGRID) [PMID 36215168]; MYL6B (BioGRID) [PMID 36215168]; MYO10 (BioGRID) [PMID 36215168]; MYO16 (BioGRID) [PMID 33378226]; MYO18A (BioGRID) [PMID 36215168]; MYO1B (BioGRID) [PMID 36215168]; MYO1C (BioGRID) [PMID 36215168]; MYO1E (BioGRID) [PMID 36215168]; MYO5A (BioGRID) [PMID 36215168]; MYO5B (BioGRID) [PMID 36215168]; MYO6 (BioGRID) [PMID 36215168]; MYO9B (BioGRID) [PMID 36215168]; MYOF (BioGRID) [PMID 36215168]; MYORG (BioGRID) [PMID 36215168]; N4BP1 (BioGRID) [PMID 36215168]; NAA10 (BioGRID) [PMID 36215168]; NAA15 (BioGRID) [PMID 36215168].
TRIM67 interacts with NAA16 (BioGRID) [PMID 36215168]; NAA25 (BioGRID) [PMID 36215168]; NAA35 (BioGRID) [PMID 36215168]; NAA50 (BioGRID) [PMID 36215168]; NACA (BioGRID) [PMID 36215168]; NACAD (BioGRID) [PMID 36215168]; NACC1 (BioGRID) [PMID 36215168]; NADK2 (BioGRID) [PMID 36215168]; NADSYN1 (BioGRID) [PMID 36215168]; NAE1 (BioGRID) [PMID 36215168]; NAGA (BioGRID) [PMID 36215168]; NAGK (BioGRID) [PMID 36215168]; NAGLU (BioGRID) [PMID 36215168]; NAMPT (BioGRID) [PMID 36215168]; NANS (BioGRID) [PMID 36215168]; NAP1L1 (BioGRID) [PMID 36215168]; NAP1L4 (BioGRID) [PMID 36215168]; NAPA (BioGRID) [PMID 36215168]; NAPG (BioGRID) [PMID 36215168]; NAPRT (BioGRID) [PMID 36215168]; NARS1 (BioGRID) [PMID 36215168]; NARS2 (BioGRID) [PMID 36215168]; NASP (BioGRID) [PMID 36215168]; NAT10 (BioGRID) [PMID 36215168]; NAT14 (BioGRID) [PMID 36215168].
TRIM67 interacts with NAXD (BioGRID) [PMID 36215168]; NAXE (BioGRID) [PMID 36215168]; NBAS (BioGRID) [PMID 36215168]; NBEA (BioGRID) [PMID 36215168]; NBN (BioGRID) [PMID 36215168]; NCAM1 (BioGRID) [PMID 36215168]; NCAPD2 (BioGRID) [PMID 36215168]; NCAPD3 (BioGRID) [PMID 36215168]; NCAPG (BioGRID) [PMID 36215168]; NCAPG2 (BioGRID) [PMID 36215168]; NCAPH (BioGRID) [PMID 36215168]; NCBP1 (BioGRID) [PMID 36215168]; NCDN (BioGRID) [PMID 36215168]; NCEH1 (BioGRID) [PMID 36215168]; NCKAP1 (BioGRID) [PMID 36215168]; NCKIPSD (BioGRID) [PMID 36215168]; NCL (BioGRID) [PMID 36215168]; NCLN (BioGRID) [PMID 36215168]; NCOA5 (BioGRID) [PMID 36215168]; NCSTN (BioGRID) [PMID 36215168]; NDC1 (BioGRID) [PMID 36215168]; NDC80 (BioGRID) [PMID 36215168]; NDE1 (BioGRID) [PMID 36215168]; NDEL1 (BioGRID) [PMID 36215168]; NDFIP1 (BioGRID) [PMID 36215168].
TRIM67 interacts with NDOR1 (BioGRID) [PMID 36215168]; NDRG1 (BioGRID) [PMID 36215168]; NDRG3 (BioGRID) [PMID 36215168]; NDUFA10 (BioGRID) [PMID 36215168]; NDUFA13 (BioGRID) [PMID 36215168]; NDUFA5 (BioGRID) [PMID 36215168]; NDUFA6 (BioGRID) [PMID 36215168]; NDUFA8 (BioGRID) [PMID 36215168]; NDUFA9 (BioGRID) [PMID 36215168]; NDUFAF2 (BioGRID) [PMID 36215168]; NDUFAF7 (BioGRID) [PMID 36215168]; NDUFB10 (BioGRID) [PMID 36215168]; NDUFB4 (BioGRID) [PMID 36215168]; NDUFB9 (BioGRID) [PMID 36215168]; NDUFS1 (BioGRID) [PMID 36215168]; NDUFS2 (BioGRID) [PMID 36215168]; NDUFS3 (BioGRID) [PMID 36215168]; NDUFS6 (BioGRID) [PMID 36215168]; NDUFV1 (BioGRID) [PMID 36215168]; NDUFV2 (BioGRID) [PMID 36215168]; NEB (BioGRID) [PMID 36215168]; NECTIN2 (BioGRID) [PMID 36215168]; NEDD1 (BioGRID) [PMID 36215168]; NEDD4 (BioGRID) [PMID 36215168]; NEDD4L (BioGRID) [PMID 36215168].
TRIM67 interacts with NEDD8 (BioGRID) [PMID 36215168]; NEK7 (BioGRID) [PMID 36215168]; NELFA (BioGRID) [PMID 36215168]; NELFB (BioGRID) [PMID 36215168]; NELFCD (BioGRID) [PMID 36215168]; NELFE (BioGRID) [PMID 36215168]; NEMF (BioGRID) [PMID 36215168]; NEO1 (BioGRID) [PMID 36215168]; NES (BioGRID) [PMID 36215168]; NEU1 (BioGRID) [PMID 36215168]; NEUROG1 (BioGRID) [PMID 36215168]; NF2 (BioGRID) [PMID 36215168]; NFIC (BioGRID) [PMID 36215168]; NFKB1 (BioGRID) [PMID 36215168]; NFKB2 (BioGRID) [PMID 36215168]; NFS1 (BioGRID) [PMID 36215168]; NGEF (BioGRID) [PMID 36215168]; NHERF1 (BioGRID) [PMID 36215168]; NHERF2 (BioGRID) [PMID 36215168]; NHLRC2 (BioGRID) [PMID 36215168]; NIBAN1 (BioGRID) [PMID 36215168]; NIBAN2 (BioGRID) [PMID 36215168]; NIF3L1 (BioGRID) [PMID 36215168]; NIFK (BioGRID) [PMID 36215168]; NIP7 (BioGRID) [PMID 36215168].
TRIM67 interacts with NIPBL (BioGRID) [PMID 36215168]; NIPSNAP1 (BioGRID) [PMID 36215168]; NIPSNAP2 (BioGRID) [PMID 36215168]; NIPSNAP3A (BioGRID) [PMID 36215168]; NISCH (BioGRID) [PMID 36215168]; NIT1 (BioGRID) [PMID 36215168]; NIT2 (BioGRID) [PMID 36215168]; NKRF (BioGRID) [PMID 36215168]; NLE1 (BioGRID) [PMID 36215168]; NLN (BioGRID) [PMID 36215168]; NMD3 (BioGRID) [PMID 36215168]; NME1 (BioGRID) [PMID 36215168]; NME2 (BioGRID) [PMID 36215168]; NME2P1 (BioGRID) [PMID 36215168]; NME4 (BioGRID) [PMID 36215168]; NME7 (BioGRID) [PMID 36215168]; NMI (BioGRID) [PMID 36215168]; NMT1 (BioGRID) [PMID 36215168]; NMT2 (BioGRID) [PMID 36215168]; NNT (BioGRID) [PMID 36215168]; NOA1 (BioGRID) [PMID 36215168]; NOB1 (BioGRID) [PMID 36215168]; NOC2L (BioGRID) [PMID 36215168]; NOC3L (BioGRID) [PMID 36215168]; NOC4L (BioGRID) [PMID 36215168].
TRIM67 interacts with NOL10 (BioGRID) [PMID 36215168]; NOL11 (BioGRID) [PMID 36215168]; NOL3 (BioGRID) [PMID 36215168]; NOL6 (BioGRID) [PMID 36215168]; NOL7 (BioGRID) [PMID 36215168]; NOL9 (BioGRID) [PMID 36215168]; NOLC1 (BioGRID) [PMID 36215168]; NOM1 (BioGRID) [PMID 36215168]; NOMO2 (BioGRID) [PMID 36215168]; NOMO3 (BioGRID) [PMID 36215168]; NONO (BioGRID) [PMID 36215168]; NOP14 (BioGRID) [PMID 36215168]; NOP2 (BioGRID) [PMID 36215168]; NOP56 (BioGRID) [PMID 36215168]; NOP58 (BioGRID) [PMID 36215168]; NOP9 (BioGRID) [PMID 36215168]; NOS1AP (BioGRID) [PMID 36215168]; NOS2 (BioGRID) [PMID 36215168]; NOSIP (BioGRID) [PMID 36215168]; NOTCH1 (BioGRID) [PMID 36215168]; NOVA1 (BioGRID) [PMID 36215168]; NOVA2 (BioGRID) [PMID 36215168]; NPC1 (BioGRID) [PMID 36215168]; NPC2 (BioGRID) [PMID 36215168]; NPEPL1 (BioGRID) [PMID 36215168].
TRIM67 interacts with NPEPPS (BioGRID) [PMID 36215168]; NPLOC4 (BioGRID) [PMID 36215168]; NPM1 (BioGRID) [PMID 36215168]; NPM3 (BioGRID) [PMID 36215168]; NPTN (BioGRID) [PMID 36215168]; NQO1 (BioGRID) [PMID 36215168]; NQO2 (BioGRID) [PMID 36215168]; NR3C1 (BioGRID) [PMID 36215168]; NRAS (BioGRID) [PMID 36215168]; NRBP1 (BioGRID) [PMID 36215168]; NRBP2 (BioGRID) [PMID 36215168]; NRCAM (BioGRID) [PMID 36215168]; NRDC (BioGRID) [PMID 36215168]; NRF1 (BioGRID) [PMID 36215168]; NRP1 (BioGRID) [PMID 36215168]; NRP2 (BioGRID) [PMID 36215168]; NSD2 (BioGRID) [PMID 36215168]; NSD3 (BioGRID) [PMID 36215168]; NSDHL (BioGRID) [PMID 36215168]; NSF (BioGRID) [PMID 36215168]; NSFL1C (BioGRID) [PMID 36215168]; NSUN2 (BioGRID) [PMID 36215168]; NSUN4 (BioGRID) [PMID 36215168]; NT5C (BioGRID) [PMID 36215168]; NT5C2 (BioGRID) [PMID 36215168].
TRIM67 interacts with NT5C3A (BioGRID) [PMID 36215168]; NT5DC1 (BioGRID) [PMID 36215168]; NT5DC2 (BioGRID) [PMID 36215168]; NT5DC3 (BioGRID) [PMID 36215168]; NT5E (BioGRID) [PMID 36215168]; NTM (BioGRID) [PMID 36215168]; NTMT1 (BioGRID) [PMID 36215168]; NTPCR (BioGRID) [PMID 36215168]; NUB1 (BioGRID) [PMID 36215168]; NUBP1 (BioGRID) [PMID 36215168]; NUBP2 (BioGRID) [PMID 36215168]; NUCB1 (BioGRID) [PMID 36215168]; NUCB2 (BioGRID) [PMID 36215168]; NUCKS1 (BioGRID) [PMID 36215168]; NUDC (BioGRID) [PMID 36215168]; NUDCD1 (BioGRID) [PMID 36215168]; NUDCD3 (BioGRID) [PMID 36215168]; NUDT1 (BioGRID) [PMID 36215168]; NUDT10 (BioGRID) [PMID 36215168]; NUDT11 (BioGRID) [PMID 36215168]; NUDT12 (BioGRID) [PMID 36215168]; NUDT14 (BioGRID) [PMID 36215168]; NUDT16 (BioGRID) [PMID 36215168]; NUDT16L1 (BioGRID) [PMID 36215168]; NUDT19 (BioGRID) [PMID 36215168].
TRIM67 interacts with NUDT2 (BioGRID) [PMID 36215168]; NUDT21 (BioGRID) [PMID 36215168]; NUDT4 (BioGRID) [PMID 36215168]; NUDT5 (BioGRID) [PMID 36215168]; NUDT9 (BioGRID) [PMID 36215168]; NUF2 (BioGRID) [PMID 36215168]; NUFIP2 (BioGRID) [PMID 36215168]; NUMA1 (BioGRID) [PMID 36215168]; NUMB (BioGRID) [PMID 36215168]; NUP107 (BioGRID) [PMID 36215168]; NUP133 (BioGRID) [PMID 36215168]; NUP153 (BioGRID) [PMID 36215168]; NUP155 (BioGRID) [PMID 36215168]; NUP160 (BioGRID) [PMID 36215168]; NUP188 (BioGRID) [PMID 36215168]; NUP205 (BioGRID) [PMID 36215168]; NUP210 (BioGRID) [PMID 36215168]; NUP214 (BioGRID) [PMID 36215168]; NUP35 (BioGRID) [PMID 36215168]; NUP37 (BioGRID) [PMID 36215168]; NUP43 (BioGRID) [PMID 36215168]; NUP50 (BioGRID) [PMID 36215168]; NUP54 (BioGRID) [PMID 36215168]; NUP58 (BioGRID) [PMID 36215168]; NUP85 (BioGRID) [PMID 36215168].
TRIM67 interacts with NUP88 (BioGRID) [PMID 36215168]; NUP93 (BioGRID) [PMID 36215168]; NUP98 (BioGRID) [PMID 36215168]; NUSAP1 (BioGRID) [PMID 36215168]; NUTF2 (BioGRID) [PMID 36215168]; NVL (BioGRID) [PMID 36215168]; NXF1 (BioGRID) [PMID 36215168]; NXN (BioGRID) [PMID 36215168]; OAS2 (BioGRID) [PMID 36215168]; OAS3 (BioGRID) [PMID 36215168]; OASL (BioGRID) [PMID 36215168]; OAT (BioGRID) [PMID 36215168]; OBSL1 (BioGRID) [PMID 36215168]; OCIAD1 (BioGRID) [PMID 36215168]; OCIAD2 (BioGRID) [PMID 36215168]; OCRL (BioGRID) [PMID 36215168]; ODC1 (BioGRID) [PMID 36215168]; ODR4 (BioGRID) [PMID 36215168]; OGA (BioGRID) [PMID 36215168]; OGDH (BioGRID) [PMID 36215168]; OGDHL (BioGRID) [PMID 36215168]; OGFOD1 (BioGRID) [PMID 36215168]; OGFOD3 (BioGRID) [PMID 36215168]; OGFR (BioGRID) [PMID 36215168]; OGT (BioGRID) [PMID 36215168].
TRIM67 interacts with OLA1 (BioGRID) [PMID 36215168]; OPA1 (BioGRID) [PMID 36215168]; OPLAH (BioGRID) [PMID 36215168]; OPTN (BioGRID) [PMID 36215168]; OR2C1 (BioGRID) [PMID 36215168]; ORC2 (BioGRID) [PMID 36215168]; ORC3 (BioGRID) [PMID 36215168]; ORC4 (BioGRID) [PMID 36215168]; OS9 (BioGRID) [PMID 36215168]; OSBP (BioGRID) [PMID 36215168]; OSBP2 (BioGRID) [PMID 36215168]; OSBPL10 (BioGRID) [PMID 36215168]; OSBPL11 (BioGRID) [PMID 36215168]; OSBPL1A (BioGRID) [PMID 36215168]; OSBPL2 (BioGRID) [PMID 36215168]; OSBPL3 (BioGRID) [PMID 36215168]; OSBPL6 (BioGRID) [PMID 36215168]; OSBPL8 (BioGRID) [PMID 36215168]; OSBPL9 (BioGRID) [PMID 36215168]; OSGEP (BioGRID) [PMID 36215168]; OTOF (BioGRID) [PMID 36215168]; OTUB1 (BioGRID) [PMID 36215168]; OTUD4 (BioGRID) [PMID 36215168]; OTUD6B (BioGRID) [PMID 36215168]; OTULIN (BioGRID) [PMID 36215168].
TRIM67 interacts with OVCA2 (BioGRID) [PMID 36215168]; OXA1L (BioGRID) [PMID 36215168]; OXCT1 (BioGRID) [PMID 36215168]; OXR1 (BioGRID) [PMID 36215168]; OXSM (BioGRID) [PMID 36215168]; OXSR1 (BioGRID) [PMID 36215168]; P3H1 (BioGRID) [PMID 36215168]; P3H3 (BioGRID) [PMID 36215168]; P4HA1 (BioGRID) [PMID 36215168]; P4HA2 (BioGRID) [PMID 36215168]; P4HB (BioGRID) [PMID 36215168]; P4HTM (BioGRID) [PMID 36215168]; PA2G4 (BioGRID) [PMID 36215168]; PAAF1 (BioGRID) [PMID 36215168]; PABPC1 (BioGRID) [PMID 36215168]; PABPC3 (BioGRID) [PMID 36215168]; PABPC4 (BioGRID) [PMID 36215168]; PABPN1 (BioGRID) [PMID 36215168]; PACC1 (BioGRID) [PMID 36215168]; PACS1 (BioGRID) [PMID 36215168]; PACS2 (BioGRID) [PMID 36215168]; PACSIN2 (BioGRID) [PMID 36215168]; PAF1 (BioGRID) [PMID 36215168]; PAFAH1B1 (BioGRID) [PMID 36215168]; PAFAH1B2 (BioGRID) [PMID 36215168].
TRIM67 interacts with PAFAH1B3 (BioGRID) [PMID 36215168]; PAFAH2 (BioGRID) [PMID 36215168]; PAICS (BioGRID) [PMID 36215168]; PAIP1 (BioGRID) [PMID 36215168]; PAK1 (BioGRID) [PMID 36215168]; PAK1IP1 (BioGRID) [PMID 36215168]; PAK2 (BioGRID) [PMID 36215168]; PAK4 (BioGRID) [PMID 36215168]; PALD1 (BioGRID) [PMID 36215168]; PALLD (BioGRID) [PMID 36215168]; PALM (BioGRID) [PMID 36215168]; PALM2AKAP2 (BioGRID) [PMID 36215168]; PALS1 (BioGRID) [PMID 36215168]; PALS2 (BioGRID) [PMID 36215168]; PAM (BioGRID) [PMID 36215168]; PANK2 (BioGRID) [PMID 36215168]; PANK4 (BioGRID) [PMID 36215168]; PANX1 (BioGRID) [PMID 36215168]; PAPOLA (BioGRID) [PMID 36215168]; PAPOLB (BioGRID) [PMID 36215168]; PAPSS1 (BioGRID) [PMID 36215168]; PARD3 (BioGRID) [PMID 36215168]; PARG (BioGRID) [PMID 36215168]; PARK7 (BioGRID) [PMID 36215168]; PARN (BioGRID) [PMID 36215168].
TRIM67 interacts with PARP1 (BioGRID) [PMID 36215168]; PARP10 (BioGRID) [PMID 36215168]; PARP12 (BioGRID) [PMID 36215168]; PARP14 (BioGRID) [PMID 36215168]; PARP2 (BioGRID) [PMID 36215168]; PARP4 (BioGRID) [PMID 36215168]; PARP9 (BioGRID) [PMID 36215168]; PARS2 (BioGRID) [PMID 36215168]; PARVA (BioGRID) [PMID 36215168]; PATL1 (BioGRID) [PMID 36215168]; PAXBP1 (BioGRID) [PMID 36215168]; PAXX (BioGRID) [PMID 36215168]; PBDC1 (BioGRID) [PMID 36215168]; PBK (BioGRID) [PMID 36215168]; PBRM1 (BioGRID) [PMID 36215168]; PBXIP1 (BioGRID) [PMID 36215168]; PC (BioGRID) [PMID 36215168]; PCBP1 (BioGRID) [PMID 36215168]; PCBP2 (BioGRID) [PMID 36215168]; PCBP4 (BioGRID) [PMID 36215168]; PCCA (BioGRID) [PMID 36215168]; PCCB (BioGRID) [PMID 36215168]; PCDH17 (BioGRID) [PMID 36215168]; PCDHGB6 (BioGRID) [PMID 36215168]; PCDHGC3 (BioGRID) [PMID 36215168].
TRIM67 interacts with PCID2 (BioGRID) [PMID 36215168]; PCIF1 (BioGRID) [PMID 36215168]; PCK2 (BioGRID) [PMID 36215168]; PCM1 (BioGRID) [PMID 36215168]; PCMT1 (BioGRID) [PMID 36215168]; PCNA (BioGRID) [PMID 36215168]; PCNP (BioGRID) [PMID 36215168]; PCOLCE (BioGRID) [PMID 36215168]; PCYOX1 (BioGRID) [PMID 36215168]; PCYOX1L (BioGRID) [PMID 36215168]; PCYT1A (BioGRID) [PMID 36215168]; PCYT1B (BioGRID) [PMID 36215168]; PCYT2 (BioGRID) [PMID 36215168]; PDAP1 (BioGRID) [PMID 36215168]; PDCD10 (BioGRID) [PMID 36215168]; PDCD11 (BioGRID) [PMID 36215168]; PDCD4 (BioGRID) [PMID 36215168]; PDCD5 (BioGRID) [PMID 36215168]; PDCD6 (BioGRID) [PMID 36215168]; PDCD6IP (BioGRID) [PMID 36215168]; PDCL (BioGRID) [PMID 36215168]; PDCL3 (BioGRID) [PMID 36215168]; PDE12 (BioGRID) [PMID 36215168]; PDE1C (BioGRID) [PMID 36215168]; PDE4B (BioGRID) [PMID 36215168].
TRIM67 interacts with PDE4DIP (BioGRID) [PMID 36215168]; PDGFRA (BioGRID) [PMID 36215168]; PDHA1 (BioGRID) [PMID 36215168]; PDHB (BioGRID) [PMID 36215168]; PDHX (BioGRID) [PMID 36215168]; PDIA3 (BioGRID) [PMID 36215168]; PDIA4 (BioGRID) [PMID 36215168]; PDIA5 (BioGRID) [PMID 36215168]; PDIA6 (BioGRID) [PMID 36215168]; PDK1 (BioGRID) [PMID 36215168]; PDK3 (BioGRID) [PMID 36215168]; PDLIM5 (BioGRID) [PMID 36215168]; PDLIM7 (BioGRID) [PMID 36215168]; PDP1 (BioGRID) [PMID 36215168]; PDPK1 (BioGRID) [PMID 36215168]; PDPK2P (BioGRID) [PMID 36215168]; PDPR (BioGRID) [PMID 36215168]; PDS5A (BioGRID) [PMID 36215168]; PDS5B (BioGRID) [PMID 36215168]; PDSS1 (BioGRID) [PMID 36215168]; PDXDC1 (BioGRID) [PMID 36215168]; PDXK (BioGRID) [PMID 36215168]; PDXP (BioGRID) [PMID 36215168]; PDZD8 (BioGRID) [PMID 36215168]; PEA15 (BioGRID) [PMID 36215168].
TRIM67 interacts with PEBP1 (BioGRID) [PMID 36215168]; PEDS1 (BioGRID) [PMID 36215168]; PEDS1-UBE2V1 (BioGRID) [PMID 36215168]; PEF1 (BioGRID) [PMID 36215168]; PEG10 (BioGRID) [PMID 36215168]; PELO (BioGRID) [PMID 36215168]; PELP1 (BioGRID) [PMID 36215168]; PEPD (BioGRID) [PMID 36215168]; PES1 (BioGRID) [PMID 36215168]; PEX11B (BioGRID) [PMID 36215168]; PEX5 (BioGRID) [PMID 36215168]; PEX5L (BioGRID) [PMID 36215168]; PFAS (BioGRID) [PMID 36215168]; PFDN2 (BioGRID) [PMID 36215168]; PFDN4 (BioGRID) [PMID 36215168]; PFDN5 (BioGRID) [PMID 36215168]; PFDN6 (BioGRID) [PMID 36215168]; PFKFB2 (BioGRID) [PMID 36215168]; PFKFB4 (BioGRID) [PMID 36215168]; PFKL (BioGRID) [PMID 36215168]; PFKM (BioGRID) [PMID 36215168]; PFKP (BioGRID) [PMID 36215168]; PFN1 (BioGRID) [PMID 36215168]; PFN2 (BioGRID) [PMID 36215168]; PGAM1 (BioGRID) [PMID 36215168].
TRIM67 interacts with PGAM2 (BioGRID) [PMID 36215168]; PGAM5 (BioGRID) [PMID 36215168]; PGAP1 (BioGRID) [PMID 36215168]; PGD (BioGRID) [PMID 36215168]; PGGHG (BioGRID) [PMID 36215168]; PGGT1B (BioGRID) [PMID 36215168]; PGK1 (BioGRID) [PMID 36215168]; PGLS (BioGRID) [PMID 36215168]; PGM1 (BioGRID) [PMID 36215168]; PGM2 (BioGRID) [PMID 36215168]; PGM2L1 (BioGRID) [PMID 36215168]; PGM3 (BioGRID) [PMID 36215168]; PGP (BioGRID) [PMID 36215168]; PGRMC1 (BioGRID) [PMID 36215168]; PGRMC2 (BioGRID) [PMID 36215168]; PGS1 (BioGRID) [PMID 36215168]; PHAX (BioGRID) [PMID 36215168]; PHB1 (BioGRID) [PMID 36215168]; PHB2 (BioGRID) [PMID 36215168]; PHF1 (BioGRID) [PMID 36215168]; PHF2 (BioGRID) [PMID 36215168]; PHF6 (BioGRID) [PMID 36215168]; PHGDH (BioGRID) [PMID 36215168]; PHIP (BioGRID) [PMID 36215168]; PHKA1 (BioGRID) [PMID 36215168].
TRIM67 interacts with PHKB (BioGRID) [PMID 36215168]; PHKG2 (BioGRID) [PMID 36215168]; PHLDB1 (BioGRID) [PMID 36215168]; PHLDB2 (BioGRID) [PMID 36215168]; PHLPP1 (BioGRID) [PMID 36215168]; PHPT1 (BioGRID) [PMID 36215168]; PI4K2A (BioGRID) [PMID 36215168]; PI4KA (BioGRID) [PMID 36215168]; PI4KB (BioGRID) [PMID 36215168]; PIAS2 (BioGRID) [PMID 36215168]; PICALM (BioGRID) [PMID 36215168]; PIGG (BioGRID) [PMID 36215168]; PIGK (BioGRID) [PMID 36215168]; PIGN (BioGRID) [PMID 36215168]; PIGO (BioGRID) [PMID 36215168]; PIGS (BioGRID) [PMID 36215168]; PIGT (BioGRID) [PMID 36215168]; PIGU (BioGRID) [PMID 36215168]; PIH1D1 (BioGRID) [PMID 36215168]; PIK3AP1 (BioGRID) [PMID 36215168]; PIK3C2A (BioGRID) [PMID 36215168]; PIK3C2B (BioGRID) [PMID 36215168]; PIK3C3 (BioGRID) [PMID 36215168]; PIK3CA (BioGRID) [PMID 36215168]; PIK3R2 (BioGRID) [PMID 36215168].
TRIM67 interacts with PIK3R4 (BioGRID) [PMID 36215168]; PIKFYVE (BioGRID) [PMID 36215168]; PIN1 (BioGRID) [PMID 36215168]; PIP4K2A (BioGRID) [PMID 36215168]; PIP4K2B (BioGRID) [PMID 36215168]; PIP4K2C (BioGRID) [PMID 36215168]; PIP4P1 (BioGRID) [PMID 36215168]; PIP4P2 (BioGRID) [PMID 36215168]; PIPOX (BioGRID) [PMID 36215168]; PIR (BioGRID) [PMID 36215168]; PITHD1 (BioGRID) [PMID 36215168]; PITPNA (BioGRID) [PMID 36215168]; PITPNB (BioGRID) [PMID 36215168]; PITPNC1 (BioGRID) [PMID 36215168]; PITPNM3 (BioGRID) [PMID 36215168]; PITRM1 (BioGRID) [PMID 36215168]; PJA2 (BioGRID) [PMID 36215168]; PKHD1 (BioGRID) [PMID 36215168]; PKM (BioGRID) [PMID 36215168]; PKN1 (BioGRID) [PMID 36215168]; PKN2 (BioGRID) [PMID 36215168]; PLA2G6 (BioGRID) [PMID 36215168]; PLAA (BioGRID) [PMID 36215168]; PLAUR (BioGRID) [PMID 36215168]; PLBD2 (BioGRID) [PMID 36215168].
TRIM67 interacts with PLCB1 (BioGRID) [PMID 36215168]; PLCB3 (BioGRID) [PMID 36215168]; PLCD1 (BioGRID) [PMID 36215168]; PLCD3 (BioGRID) [PMID 36215168]; PLCG1 (BioGRID) [PMID 36215168]; PLD3 (BioGRID) [PMID 36215168]; PLEC (BioGRID) [PMID 36215168]; PLEKHA2 (BioGRID) [PMID 36215168]; PLEKHA5 (BioGRID) [PMID 36215168]; PLIN3 (BioGRID) [PMID 36215168]; PLOD1 (BioGRID) [PMID 36215168]; PLOD2 (BioGRID) [PMID 36215168]; PLOD3 (BioGRID) [PMID 36215168]; PLP2 (BioGRID) [PMID 36215168]; PLPBP (BioGRID) [PMID 36215168]; PLPPR4 (BioGRID) [PMID 33378226]; PLRG1 (BioGRID) [PMID 36215168]; PLS1 (BioGRID) [PMID 36215168]; PLS3 (BioGRID) [PMID 36215168]; PLXNA1 (BioGRID) [PMID 36215168]; PLXNA3 (BioGRID) [PMID 36215168]; PLXNA4 (BioGRID) [PMID 36215168]; PLXNB1 (BioGRID) [PMID 36215168]; PLXNB2 (BioGRID) [PMID 36215168]; PML (BioGRID) [PMID 36215168].
TRIM67 interacts with PMM1 (BioGRID) [PMID 36215168]; PMPCA (BioGRID) [PMID 36215168]; PMPCB (BioGRID) [PMID 36215168]; PMS2 (BioGRID) [PMID 36215168]; PMVK (BioGRID) [PMID 36215168]; PNKP (BioGRID) [PMID 36215168]; PNMA2 (BioGRID) [PMID 36215168]; PNN (BioGRID) [PMID 36215168]; PNO1 (BioGRID) [PMID 36215168]; PNP (BioGRID) [PMID 36215168]; PNPLA6 (BioGRID) [PMID 36215168]; PNPLA8 (BioGRID) [PMID 36215168]; PNPO (BioGRID) [PMID 36215168]; PNPT1 (BioGRID) [PMID 36215168]; PODXL (BioGRID) [PMID 36215168]; PODXL2 (BioGRID) [PMID 36215168]; POFUT1 (BioGRID) [PMID 36215168]; POFUT2 (BioGRID) [PMID 36215168]; POGLUT1 (BioGRID) [PMID 36215168]; POGLUT2 (BioGRID) [PMID 36215168]; POGLUT3 (BioGRID) [PMID 36215168]; POGZ (BioGRID) [PMID 36215168]; POLA1 (BioGRID) [PMID 36215168]; POLA2 (BioGRID) [PMID 36215168]; POLD1 (BioGRID) [PMID 36215168].
TRIM67 interacts with POLD2 (BioGRID) [PMID 36215168]; POLDIP2 (BioGRID) [PMID 36215168]; POLDIP3 (BioGRID) [PMID 36215168]; POLE (BioGRID) [PMID 36215168]; POLE3 (BioGRID) [PMID 36215168]; POLG (BioGRID) [PMID 36215168]; POLR1A (BioGRID) [PMID 36215168]; POLR1B (BioGRID) [PMID 36215168]; POLR1C (BioGRID) [PMID 36215168]; POLR1E (BioGRID) [PMID 36215168]; POLR1F (BioGRID) [PMID 36215168]; POLR2A (BioGRID) [PMID 36215168]; POLR2B (BioGRID) [PMID 36215168]; POLR2C (BioGRID) [PMID 36215168]; POLR2E (BioGRID) [PMID 36215168]; POLR2H (BioGRID) [PMID 36215168]; POLR3A (BioGRID) [PMID 36215168]; POLR3B (BioGRID) [PMID 36215168]; POLR3C (BioGRID) [PMID 36215168]; POLR3E (BioGRID) [PMID 36215168]; POLRMT (BioGRID) [PMID 36215168]; POM121 (BioGRID) [PMID 36215168]; POM121C (BioGRID) [PMID 36215168]; POMGNT1 (BioGRID) [PMID 36215168]; POMK (BioGRID) [PMID 36215168].
TRIM67 interacts with PON2 (BioGRID) [PMID 36215168]; POP1 (BioGRID) [PMID 36215168]; POR (BioGRID) [PMID 36215168]; PPA1 (BioGRID) [PMID 36215168]; PPA2 (BioGRID) [PMID 36215168]; PPAN (BioGRID) [PMID 36215168]; PPAT (BioGRID) [PMID 36215168]; PPCS (BioGRID) [PMID 36215168]; PPFIA1 (BioGRID) [PMID 36215168]; PPFIA2 (BioGRID) [PMID 36215168]; PPFIBP1 (BioGRID) [PMID 36215168]; PPFIBP2 (BioGRID) [PMID 36215168]; PPHLN1 (BioGRID) [PMID 36215168]; PPIA (BioGRID) [PMID 36215168]; PPIB (BioGRID) [PMID 36215168]; PPIC (BioGRID) [PMID 36215168]; PPID (BioGRID) [PMID 36215168]; PPIE (BioGRID) [PMID 36215168]; PPIF (BioGRID) [PMID 36215168]; PPIG (BioGRID) [PMID 36215168]; PPIH (BioGRID) [PMID 36215168]; PPIL1 (BioGRID) [PMID 36215168]; PPIL4 (BioGRID) [PMID 36215168]; PPIP5K2 (BioGRID) [PMID 36215168]; PPM1A (BioGRID) [PMID 36215168].
TRIM67 interacts with PPM1B (BioGRID) [PMID 36215168]; PPM1E (BioGRID) [PMID 36215168]; PPM1F (BioGRID) [PMID 36215168]; PPM1G (BioGRID) [PMID 36215168]; PPM1H (BioGRID) [PMID 36215168]; PPME1 (BioGRID) [PMID 36215168]; PPOX (BioGRID) [PMID 36215168]; PPP1CA (BioGRID) [PMID 36215168]; PPP1CB (BioGRID) [PMID 36215168]; PPP1CC (BioGRID) [PMID 36215168]; PPP1R10 (BioGRID) [PMID 36215168]; PPP1R12A (BioGRID) [PMID 36215168]; PPP1R14B (BioGRID) [PMID 36215168]; PPP1R15A (BioGRID) [PMID 36215168]; PPP1R18 (BioGRID) [PMID 36215168]; PPP1R2 (BioGRID) [PMID 36215168]; PPP1R21 (BioGRID) [PMID 36215168]; PPP1R2B (BioGRID) [PMID 36215168]; PPP1R7 (BioGRID) [PMID 36215168]; PPP1R8 (BioGRID) [PMID 36215168]; PPP1R9B (BioGRID) [PMID 36215168]; PPP2CA (BioGRID) [PMID 36215168]; PPP2CB (BioGRID) [PMID 36215168]; PPP2R1A (BioGRID) [PMID 36215168]; PPP2R1B (BioGRID) [PMID 36215168].
TRIM67 interacts with PPP2R2A (BioGRID) [PMID 36215168]; PPP2R3A (BioGRID) [PMID 36215168]; PPP2R5A (BioGRID) [PMID 36215168]; PPP2R5B (BioGRID) [PMID 36215168]; PPP2R5C (BioGRID) [PMID 36215168]; PPP2R5D (BioGRID) [PMID 36215168]; PPP2R5E (BioGRID) [PMID 36215168]; PPP3CA (BioGRID) [PMID 36215168]; PPP3CB (BioGRID) [PMID 36215168]; PPP3CC (BioGRID) [PMID 36215168]; PPP4C (BioGRID) [PMID 36215168]; PPP4R1 (BioGRID) [PMID 36215168]; PPP4R2 (BioGRID) [PMID 36215168]; PPP4R3A (BioGRID) [PMID 36215168]; PPP4R3B (BioGRID) [PMID 36215168]; PPP5C (BioGRID) [PMID 36215168]; PPP6C (BioGRID) [PMID 36215168]; PPP6R1 (BioGRID) [PMID 36215168]; PPP6R2 (BioGRID) [PMID 36215168]; PPP6R3 (BioGRID) [PMID 36215168]; PPT1 (BioGRID) [PMID 36215168]; PPWD1 (BioGRID) [PMID 36215168]; PQBP1 (BioGRID) [PMID 36215168]; PRAF2 (BioGRID) [PMID 36215168]; PRAG1 (BioGRID) [PMID 36215168].
TRIM67 interacts with PRC1 (BioGRID) [PMID 36215168]; PRCP (BioGRID) [PMID 36215168]; PRDX1 (BioGRID) [PMID 36215168]; PRDX2 (BioGRID) [PMID 36215168]; PRDX3 (BioGRID) [PMID 36215168]; PRDX4 (BioGRID) [PMID 36215168]; PRDX5 (BioGRID) [PMID 36215168]; PRDX6 (BioGRID) [PMID 36215168]; PREB (BioGRID) [PMID 36215168]; PREP (BioGRID) [PMID 36215168]; PREPL (BioGRID) [PMID 36215168]; PREX1 (BioGRID) [PMID 36215168]; PRIM1 (BioGRID) [PMID 36215168]; PRIM2 (BioGRID) [PMID 36215168]; PRKAA1 (BioGRID) [PMID 36215168]; PRKAA2 (BioGRID) [PMID 36215168]; PRKAB1 (BioGRID) [PMID 36215168]; PRKACA (BioGRID) [PMID 36215168]; PRKACB (BioGRID) [PMID 36215168]; PRKAG1 (BioGRID) [PMID 36215168]; PRKAR1A (BioGRID) [PMID 36215168]; PRKAR2A (BioGRID) [PMID 36215168]; PRKCA (BioGRID) [PMID 36215168]; PRKCD (BioGRID) [PMID 36215168]; PRKCI (BioGRID) [PMID 36215168].
TRIM67 interacts with PRKCQ (BioGRID) [PMID 36215168]; PRKCSH (BioGRID) [PMID 36215168]; PRKD1 (BioGRID) [PMID 36215168]; PRKD2 (BioGRID) [PMID 36215168]; PRKD3 (BioGRID) [PMID 36215168]; PRKDC (BioGRID) [PMID 36215168]; PRKRA (BioGRID) [PMID 36215168]; PRMT1 (BioGRID) [PMID 36215168]; PRMT3 (BioGRID) [PMID 36215168]; PRMT5 (BioGRID) [PMID 36215168]; PRMT7 (BioGRID) [PMID 36215168]; PRNP (BioGRID) [PMID 36215168]; PROCR (BioGRID) [PMID 36215168]; PROM1 (BioGRID) [PMID 36215168]; PRORP (BioGRID) [PMID 36215168]; PRP4K (BioGRID) [PMID 36215168]; PRPF19 (BioGRID) [PMID 36215168]; PRPF3 (BioGRID) [PMID 36215168]; PRPF31 (BioGRID) [PMID 36215168]; PRPF38A (BioGRID) [PMID 36215168]; PRPF38B (BioGRID) [PMID 36215168]; PRPF39 (BioGRID) [PMID 36215168]; PRPF4 (BioGRID) [PMID 36215168]; PRPF40A (BioGRID) [PMID 36215168]; PRPF6 (BioGRID) [PMID 36215168].
TRIM67 interacts with PRPF8 (BioGRID) [PMID 36215168]; PRPS1 (BioGRID) [PMID 36215168]; PRPS1L1 (BioGRID) [PMID 36215168]; PRPS2 (BioGRID) [PMID 36215168]; PRPSAP1 (BioGRID) [PMID 36215168]; PRPSAP2 (BioGRID) [PMID 36215168]; PRR36 (BioGRID) [PMID 36215168]; PRRC1 (BioGRID) [PMID 36215168]; PRRC2A (BioGRID) [PMID 36215168]; PRRC2B (BioGRID) [PMID 36215168]; PRRC2C (BioGRID) [PMID 36215168]; PRSS1 (BioGRID) [PMID 36215168]; PRSS2 (BioGRID) [PMID 36215168]; PRSS3P2 (BioGRID) [PMID 36215168]; PRTFDC1 (BioGRID) [PMID 36215168]; PRUNE1 (BioGRID) [PMID 36215168]; PRXL2A (BioGRID) [PMID 36215168]; PSAP (BioGRID) [PMID 36215168]; PSAT1 (BioGRID) [PMID 36215168]; PSD3 (BioGRID) [PMID 36215168]; PSEN1 (BioGRID) [PMID 36215168]; PSIP1 (BioGRID) [PMID 36215168]; PSMA1 (BioGRID) [PMID 36215168]; PSMA2 (BioGRID) [PMID 36215168]; PSMA3 (BioGRID) [PMID 36215168].
TRIM67 interacts with PSMA4 (BioGRID) [PMID 36215168]; PSMA5 (BioGRID) [PMID 36215168]; PSMA6 (BioGRID) [PMID 36215168]; PSMA7 (BioGRID) [PMID 36215168]; PSMA8 (BioGRID) [PMID 36215168]; PSMB1 (BioGRID) [PMID 36215168]; PSMB2 (BioGRID) [PMID 36215168]; PSMB3 (BioGRID) [PMID 36215168]; PSMB4 (BioGRID) [PMID 36215168]; PSMB5 (BioGRID) [PMID 36215168]; PSMB6 (BioGRID) [PMID 36215168]; PSMB7 (BioGRID) [PMID 36215168]; PSMB8 (BioGRID) [PMID 36215168]; PSMB9 (BioGRID) [PMID 36215168]; PSMC1 (BioGRID) [PMID 36215168]; PSMC2 (BioGRID) [PMID 36215168]; PSMC3 (BioGRID) [PMID 36215168]; PSMC4 (BioGRID) [PMID 36215168]; PSMC5 (BioGRID) [PMID 36215168]; PSMC6 (BioGRID) [PMID 36215168]; PSMD1 (BioGRID) [PMID 36215168]; PSMD10 (BioGRID) [PMID 36215168]; PSMD11 (BioGRID) [PMID 36215168]; PSMD12 (BioGRID) [PMID 36215168]; PSMD13 (BioGRID) [PMID 36215168].
TRIM67 interacts with PSMD14 (BioGRID) [PMID 36215168]; PSMD2 (BioGRID) [PMID 36215168]; PSMD3 (BioGRID) [PMID 36215168]; PSMD4 (BioGRID) [PMID 36215168]; PSMD5 (BioGRID) [PMID 36215168]; PSMD6 (BioGRID) [PMID 36215168]; PSMD7 (BioGRID) [PMID 36215168]; PSMD8 (BioGRID) [PMID 36215168]; PSMD9 (BioGRID) [PMID 36215168]; PSME1 (BioGRID) [PMID 36215168]; PSME2 (BioGRID) [PMID 36215168]; PSME3 (BioGRID) [PMID 36215168]; PSME4 (BioGRID) [PMID 36215168]; PSMF1 (BioGRID) [PMID 36215168]; PSMG1 (BioGRID) [PMID 36215168]; PSMG2 (BioGRID) [PMID 36215168]; PSMG3 (BioGRID) [PMID 36215168]; PSPC1 (BioGRID) [PMID 36215168]; PSPH (BioGRID) [PMID 36215168]; PSTPIP2 (BioGRID) [PMID 36215168]; PTAR1 (BioGRID) [PMID 36215168]; PTBP1 (BioGRID) [PMID 36215168]; PTBP3 (BioGRID) [PMID 36215168]; PTCD1 (BioGRID) [PMID 36215168]; PTCD3 (BioGRID) [PMID 36215168].